NCAPG2
Homo sapiens, Harmonizome dataset Pathway Commons Protein-Protein Interactions

non-SMC condensin II complex, subunit G2. This gene encodes a protein that belongs to the Condensin2nSMC family of proteins. The encoded protein is a regulatory subunit of the condensin II complex which, along with the condensin I complex, plays a role in chromosome assembly and segregation during mitosis. A similar protein in mouse is required for early development of the embryo. Alternate splicing results in multiple transcript variants. [provided by RefSeq, Aug 2013] (NCBI Entrez Gene Database, 54892)

Link: http://www.ncbi.nlm.nih.gov/gene/54892
Set type: interacting protein
Association: protein-protein associations from low-throughput or high-throughput protein-protein interaction data
Measurement: association by data aggregation

Genes (42):
CCNB1, CDK1, EGFR, H2AB1, H2AC14, H2AC19, H2AC20, H2AC4, H2AC6, H2AC7, H2AX, H2AZ1, H2BC1, H2BC11, H2BC12, H2BC12L, H2BC13, H2BC14, H2BC15, H2BC17, H2BC21, H2BC26, H2BC3, H2BC5, H2BC7,
H2BC9, H3-3A, H3-4, H3C15, H3C2, H4C6, MYC, NCAPD3, NCAPH2, NEK6, PHLDA3, PLK1, RB1, SMC2, SMC4, TAL1, UBC
